# PLAG1

Organism: Homo sapiens
Source: Harmonizome dataset JASPAR Predicted Human Transcription Factor Targets 2025
Set type: transcription factor
Association: target gene-transcription factor associations predicted using known transcription factor binding site motifs
Measurement: association by computational motif search

pleiomorphic adenoma gene 1. Pleomorphic adenoma gene 1 encodes a zinc finger protein with 2 putative nuclear localization signals. PLAG1, which is developmentally regulated, has been shown to be consistently rearranged in pleomorphic adenomas of the salivary glands. PLAG1 is activated by the reciprocal chromosomal translocations involving 8q12 in a subset of salivary gland pleomorphic adenomas. Three transcript variants encoding two different isoforms have been found for this gene. [provided by RefSeq, Jul 2008] (NCBI Entrez Gene Database, 5324)

Genes (2500):
CIMAP1A, CPLX1, NPRL3, CPTP, INTS11, MAP3K15, TAF4, RNASE7, PASD1, TESMIN, NAPB, NOVA2, CTCFL, LRP5, DVL1, TRABD2B, LTBP3, PKN1, CSNK2A2, PRKD2, PIWIL1, LMBR1, ZNFX1, SLIT3, PLCXD1,
MLLT1, ZCCHC14, TSPYL2, NOC2L, UNC13D, CCNI, TBC1D10B, MYL11, ARRDC1, HID1, GAREM2, MYPOP, SATB1, DOK7, MEIS3, KLHL17, PLXNB2, KIFC2, ZBTB7A, SLC6A8, BHLHA15, ZBTB7B, ZFP41, ADNP, SRMS,
TRAF3, MSI1, LMTK1, TGFB1, RUNX1, IGLON5, DNMT3L, PHF7, PKMYT1, PLPPR3, R3HDM4, BAIAP2L1, PRDM16, PPP2R3B, PRDM15, LHFPL3, FUOM, TVP23C-CDRT4, ZNF512B, NXN, PLD5, SMIM24, MCF2L, BACE2, GRID1,
ADRB1, ZBTB44, TIMP2, SGSH, CAMK2G, AGRN, SHC2, SCT, HIPK2, CLSTN1, CNRIP1, GNG4, RORA, RTL5, RAI2, SAMD14, MTSS2, STK24, SUMO2, CD99, ADCY8, CNIH3, PODNL1, CYS1, BSG,
KIF13B, PRR22, B3GAT1, EIF4G3, KCNK9, RFLNA, SLC45A4, RNF213, RANBP9, MEX3D, PLPP2, ZFTA, DBNDD1, CAPZB, BEND5, WEE2, DENND11, ATP8B3, SMURF1, SBNO2, GRTP1, NOTCH2NLB, PKDCC, ADCK5, PXDN,
SHKBP1, MACF1, PPAN-P2RY11, CAMTA1, TGIF2-RAB5IF, SLC25A23, PDGFB, KIF1C, LY75-CD302, PRICKLE4, DRD4, CERS1, NR2F6, AGO2, CARD19, DIRAS1, IGF2BP2, CORO1B, RGS11, TRIM17, ATXN2, ALX3, SHANK1, MMD2, EML3,
GRK5, PFKL, KMT2C, IHH, GRHL1, RNF208, GDNF, MXRA7, TWSG1, STK39, TNFRSF13C, ECHS1, USP34, BEND7, TMEM240, POGZ, PRKCA, UBTD2, KCNAB3, KCNH8, BRD1, ETNK2, AFG3L2, CCDC92B, CDH23,
CHRM4, ETF1, GATA2, TRIP6, TFCP2L1, SLC22A31, SCMH1, COMMD3-BMI1, PTPRA, KREMEN2, ANKH, CAMK2N1, ZNF367, SMIM22, SEPTIN12, CUEDC1, HES5, PPP2R5C, MESP1, TMEM40, CD177, KAT2B, PBX2, GALNT9, NETO1,
TXNDC16, SLC12A7, NUDT14, NR1H2, JAG2, SOWAHC, DPF1, ZFR, SDC3, GIGYF1, AKT3, SALL3, ALPK3, PREX1, WWC2, SLC7A6, GAS6, NDST2, HHIP, NAA38, METRNL, PRR18, ZNF579, PPP1CA, NPY4R2,
PHF21A, UBE2J2, MRPL41, WDFY1, MAP3K21, TULP4, ABTB1, PEMT, SKIL, TTYH3, RPS6KA1, ADCY5, SUSD1, CLIP3, SCD5, ENAH, MAGEL2, KDELR1, GAL3ST3, PROB1, IRAK1, DOCK6, SF1, RGS9BP, KIF17,
FOXC1, CHMP1A, SPATA33, NR6A1, IRF2BP2, TMEM253, CYP46A1, REV3L, ASF1B, KLHL25, MAMSTR, EPOP, CARD11, CACNA1B, SLC8A2, FOXF2, DPYSL4, TUT4, SCGB3A1, ADAM11, KLF4, TERT, SHISA7, MLLT6, B3GNT7,
FNDC10, MTA1, GRIK5, PDE8B, SMIM29, TMEM158, FAM78B, RBPMS2, B4GALT5, CTNNBIP1, FAM131C, KLK8, INO80D, PMM1, PPP6R1, LPCAT1, CLCN2, SMIM10L2B, CLMN, AK8, AMMECR1L, MGAT4B, FYN, KLF16, CDC42BPB,
ERICH1, ZNF160, ADAMTS2, TSPY10, CEBPB, SLURP2, KAT6A, TMEM276, UBE2L5, ERFE, SHANK3, ANO7, ZXDC, LRIG1, SEMA4D, STX1B, IL11, ZNF296, FLNC, SMIM44, SCGB1C2, CLASP1, KCNQ1, ZNF362, B3GNT8,
IGSF9B, TFAP4, GRIN2D, TCEA3, EEF2KMT, SCO2, TEX9, CCDC110, SLC66A2, SLC22A17, CABP7, PID1, RNF170, ZDHHC12, CABLES2, SLC22A3, RFX4, ZNF319, SH3PXD2B, ANGPTL8, CYB5R1, ECI2, LOXL4, FBXO11, TCF3,
MIER2, TEAD3, ZHX3, NOVA1, PGBD5, KCTD1, PLXNA3, PWWP2B, SEPTIN10, SS18L1, UBR5, RGS19, OPRL1, LRRC4B, PDGFC, SYCE3, PDLIM7, ZNF618, MLXIPL, PDZD4, SRCIN1, GSE1, JAZF1, CHD3, GARRE1,
N4BP2L1, SLC66A3, NRTN, TP53I11, SESTD1, GSDMA, PPP2R2C, VENTX, MFHAS1, LMNA, MEX3A, GSTT2B, LCAT, MAGI1, KLF12, HSDL1, DNAAF1, TRIB2, GTF2IRD2B, PPP1R15B, TBC1D5, NRBP2, SMURF2, ATP6V1E2, TPPP,
CELF3, BRD10, PCNX1, PTPRCAP, MAPK15, ZNF865, DAGLA, ZYX, ELFN1, SYN1, FAM20A, DENND6B, RNF103, CHEK2, LIN9, LATS2, DNAAF9, ZBTB21, GFPT2, STAU1, PABPC4, FA2H, PDE9A, NKX6-2, INCA1,
SGPP2, SH3KBP1, CCNK, MED14, POU4F2, GPR12, FAM131B, HSD17B4, NT5C3B, PLD2, NYNRIN, RNF38, PRKX, ZFP28, CUL7, SAE1, TMEM129, KCNQ2, KCNIP3, MED13L, UPP2, EN2, CUL3, KCNK12, BRAF,
NR3C2, HLA-DMA, LRRC10B, MTMR10, PLCD1, FRAT2, CDAN1, DYNC1LI1, POLR1D, AP5B1, HOXD10, ABR, CRTAC1, TSHZ3, DNAJC5, C2CD2, TMEM132C, SAP25, CYP4F22, RIMS4, PIP5K1C, SETBP1, TICAM1, DRC4, RASA4B,
RNASEH1, ANKRD13D, SPPL3, ROM1, SH3PXD2A, KCNT1, SPRN, PDIA2, IRS2, ELAVL3, NLRP3, MAX, CASKIN1, SLCO3A1, MSL3, DUSP15, ZBED4, DOC2B, KALRN, TOP1MT, MRPL23, SCAF1, BMP8A, GALNT15, MARCKSL1,
TMEM121B, DUSP7, SEMA4A, VEZF1, ARHGAP8, BCL11B, MN1, PSMA7, KIAA1549, EPS15, XPO7, RIPK2, CCM2, WDR45B, SUN1, TTLL9, SEMA6B, COL5A1, NMNAT3, MVB12B, CYFIP1, UQCC5, CSTB, RTL6, SPMIP4,
LCK, TMEM266, MSRB2, ZNF7, MEDAG, PRXL2B, BMP1, PHRF1, KCNJ10, WWC3, ZNRF3, CCER2, SOCS3, YPEL4, TMEM221, AJUBA, CAMSAP1, KNDC1, WNK4, TAFA5, ADNP2, C2CD4C, CNGA1, TSPAN2, MLLT3,
SRRM3, USP25, PSD2, SLC9A5, USP32, RGMA, CCDC188, SEZ6L2, SIK3, KCNK3, CIB2, ADARB1, NRL, EFNA3, C1QTNF12, C1QL4, CAMK1D, CNFN, RGL2, RIMS3, NKX1-1, DCAF12L2, SSH2, NT5DC3, CELF6,
GRIFIN, COA8, CDC37, APBB2, CACNA1H, DACT2, ZDHHC14, AGPAT3, KIF12, USP48, DNAJB14, ZBTB24, PEDS1, MAFK, MPP3, E2F1, TELO2, SRPK1, RABAC1, GNAQ, CFAP418, PMEPA1, HOOK3, SETD3, IFNGR2,
BCORL1, CACNA2D2, CELSR1, ACOT7, DYNLL1, FBXO21, ATP5ME, AZIN2, FSTL4, LDOC1, ZNF541, CAMK2N2, BARX1, EFNB2, RNF217, SMARCC2, ZFPM1, CDK17, TNNT3, KIF26A, GAS7, ZIC5, CNIH2, RILPL1, TP53INP1,
PGRMC1, KIF26B, SH3RF1, INSYN1, EZR, CHKA, ING3, CKB, LAMA5, TRIM47, ARHGEF5, KDM3B, ADORA2B, GPR153, ELF4, FNDC4, MANF, GPR26, NELFB, SRRM5, LRRC14, CDK3, SLC25A34, DRAP1, GPSM1,
BACH2, ZNF853, KHSRP, HNF1A, SERTAD2, MPPED2, TNS1-AS1, H1-10, TMEM178B, ZMIZ1, WBP1, NPPC, SSRP1, MAGED4B, BRWD3, EPHB6, ADAMTS8, PTK7, EEA1, ARHGAP22, MMP23B, FLYWCH2, CEMIP, HOMER1, IDH3A,
MYL9, SLC35E4, CHRND, DMRTC1, ESAM, PRKCSH, OSER1, FAM246A, GATAD2B, TRPM5, CUEDC2, CASZ1, LY6H, RABL6, CLEC11A, FBXO2, DCTD, PRAME, JPH4, WSB2, WNT11, CRTC3, KDELR2, SLC9A7, FOXI3,
TSPAN12, HIC1, MAP2K2, ZAP70, NYAP1, EXD3, HMGN1, KLF14, PPP1R18, DENND4B, KHDRBS3, HEG1, UAP1L1, TMBIM6, USHBP1, MAP4K2, DLG5, PDCL, STON2, ATP2B4, DNPEP, DMWD, ENOPH1, TENM4, DPYSL2,
LGALS7B, FANK1, ARID4B, STAC2, ZBTB25, NECAB3, FZD2, ATL3, CPNE5, NAPRT, GREP1, PGPEP1, TMED7-TICAM2, ARHGEF17, FBXL4, ARHGAP12, PKP2, VWCE, BRF1, TDRP, CADM4, EPHA1, ZKSCAN2, NSDHL, SOX18,
PTPRT, NBPF10, HECTD4, ATP11B, SPAG9, ARHGEF3, PRTG, SAPCD2, NOL4L, CCDC42, ELOVL1, H4C15, FGD1, APCDD1, TNNI3, CREBBP, PCBD2, ZBTB34, PARD3, SH3GLB2, KCTD15, WNT4, PYGO1, FAM174C, GLUL,
NOTCH3, AP3B2, TRIM71, THEMIS2, PITPNM3, TMEM200C, COPG2, EEIG1, PHF21B, CERK, ARRDC2, ISG15, LRRC32, IQSEC2, PABIR2, LINGO3, PNMA3, COPS9, BCAM, ZSWIM4, TMEM65, RAB6B, FXYD6-FXYD2, CELSR2, SPESP1,
PUSL1, PTPRH, HOXB4, ZNF841, ZNF432, ARHGAP42, CFAP97, JAKMIP1, FOXL3, CEBPD, NUDT8, ALKBH2, RCOR2, BRD3, RRAGD, SLIT2, POLGARF, SPNS1, BHLHE40, ZNF503, TMEM38A, EPHB4, PPFIA3, HOXA4, TRAPPC3,
BEAN1, XYLT1, MEF2D, SH3BP2, GJB6, AGAP1, ARSD, ZMYM2, TUB, DNMT3B, ACTG1, ORAI3, TRIM7, CLCF1, GATA5, PGGHG, JMJD8, TMEM164, PIEZO2, DACH1, NOXA1, TOX2, SHOX, FAM110A, PTGIS,
IRX1, GALP, PRRX2, RRAS, ZNF511-PRAP1, TMEM263, HSPE1-MOB4, SRRD, KIAA0930, GOLGA2, HPS4, AMIGO1, CUX1, MRPS26, ABHD6, LYSMD4, MRGPRF, COL16A1, HNRNPDL, GREB1L, PLEKHH3, NRG4, PIANP, EFNA2, LNPEP,
SRSF12, APOE, SQSTM1, STKLD1, DHX32, AURKAIP1, PPFIA1, FRMD1, PRKAG2, RAP2A, ALKAL1, LGALS12, MARCHF10, PDCD1, HYCC1, CPLX3, GPR137C, PLA2G12A, GRSF1, NXPH4, ATP2B1, STX1A, SND1, CHSY3, KANK2,
SLC25A29, ATP8A1, FKBP8, ACVR1, ARHGAP36, CCDC120, FOXD2, INSYN2A, EOGT, LGI3, PGM3, TMEM255B, MMS19, ZBTB20, IER5L, PINX1, ENTPD2, NTNG2, COBL, RHBDL1, CRB2, GRK2, PRXL2C, HRURF, PLEKHN1,
RFNG, RASD1, TMEM163, GAB4, TMEM170B, UBL4A, KRTCAP3, BMP8B, LOX, ZMYND19, YBX3, DYRK1B, KCTD13, MAPK1, TMEFF2, KMT2A, TP73, DMXL2, NACC2, CBX4, SMG1, CT45A8, TRNP1, SLC37A2, PKNOX2,
SCNN1G, PURG, WRN, ABHD14B, MYBPH, CCT6B, TRPC3, TRIM62, WIF1, TNNI2, ERGIC1, VAMP2, MMGT1, UBE3A, ULK1, CALML5, AKR7A3, STX16, NRN1, WNT1, LRRC37A3, TMEM59L, GLTP, TBX6, RAB1A,
MEGF9, TMEM9B, TNFRSF21, ADCYAP1R1, GJC2, HIF3A, CACNG4, BCL11A, TTLL8, JUND, RNASEH2A, CLN3, MNT, SLC26A1, GJD3, GLIPR2, NRAS, TXN2, CDC34, TMC6, MMP28, CHD6, KMT2B, SLC38A1, SKI,
PKDREJ, EXOC2, SHE, GPR139, FAM228A, MYO5C, POU3F2, ATP8B1, VSX1, SMYD4, SGK3, FLII, CMIP, RASA4, DNM1, PYCR1, PPP1R14B, EGLN1, SNAI3, MAN1C1, BAIAP3, ANKRD9, SAMD4B, EOLA2, MAP4,
NAT14, ZFAND5, UCKL1, PRR5, ADAMTSL4, RPL15, EIF4E1B, HNRNPL, POU6F1, MAPK11, COX6B2, SLCO4A1, STX17, ELFN2, EMP3, PRKD3, ENG, ANKRD27, NOTCH1, RREB1, GNB1, SP3, ATP2A3, CISD3, ARHGDIG,
CHST6, NCOA3, CRHR1, TNRC6C, PCDH10, COL22A1, CFAP46, TCERG1L, RIBC2, HSPE1, SMC1B, CLBA1, CCNF, ADPRS, ARID3C, ISYNA1, TGFA, CEP19, BTBD1, SLC33A2, ZNF761, FSCN1, CACNB4, NALF2, SLC18A3,
TSPAN17, KANK3, CORIN, MAFB, GPRIN1, IQUB, H1-0, IGF2, EMX2, GPR137B, DEXI, KRT8, APOA1, WDR90, KCNC4, GARIN5B, EPOR, GALNT10, SUSD4, CCDC112, MYDGF, AUTS2, HS3ST5, HOMER3, DDIT4,
ODAD1, PHACTR3, FBXO41, ARSA, KLHL32, TSC22D1, PPP1R9B, B4GALT1, ROCK1, CYP24A1, EMILIN3, R3HDM2, PLLP, SFTPC, VARS1, ADRA2C, NPHS2, CDK2AP1, STUB1, MYMK, TTC3, PIGP, LRRC73, ASPNAT, TPTEP2-CSNK1E,
SEC14L5, ACBD4, CCSAP, IRX3, SYDE2, ERG, RING1, HS3ST6, RANBP3, DOCK5, MAFA, PLEKHG4B, RHOD, SPATA6, TCEA2, MYO1E, KYAT1, ZNF652, NPDC1, CSAD, EPHB2, ALOX5, RIPK4, NUTM2E, TESK2,
LOC102724560, LRFN1, LAMTOR2, SLC2A4RG, COL20A1, LNX2, NACAD, PIGZ, PIP4K2A, PAX1, TLE1, GJD2, MKRN1, HOXB2, BAHD1, KCNQ3, NCCRP1, EN1, ANO9, APRT, POMC, TSPEAR, TMEM50B, PRSS57, WFDC3,
DNTTIP1, PIGQ, NHLRC4, DIP2C, MINDY4, NOG, MUC5B, ADGRG3, MORN1, PEDS1-UBE2V1, BTG1, GREB1, DCAF11, CCDC102A, SPEGNB, KRI1, ALX1, SIGLEC14, TDRD10, PRPSAP1, TESC, MFSD6L, STRN, SLC20A1, CHML,
DENND10, NAT16, SREBF2, MUC6, MUC12, ARHGEF25, STAG3, CDK6, IFFO1, IRF2BP1, DSEL, EVI5L, INPP5E, MYRF, ENPP1, DECR2, TCTA, CACNA1F, SOX12, CTXN1, BHLHE23, NDN, LMNTD2, ADSS1, GMFG,
UBALD1, D2HGDH, PNMA6A, PRR23C, TSLIG3A, COX17, SH3BP4, DOCK7, IRX5, ASPHD1, QTGAL, SDC1, CTNS, NUDT18, SHPK, CCDC85C, PSMG2, SPIRE1, BRD7, SLC41A1, SCN1B, HCFC1R1, CHRDL2, PRPF40A, TTC7B,
TASOR, AFAP1, ST14, PRTFDC1, RAET1L, UBE2Q2, FBXL20, WDR47, AKAP17A, BLMH, DIPK1B, VAV2, SHISA8, HHEX, EFNB3, TBXA2R, NSMF, RTL8B, NKRF, TPT1, XPO6, ST6GALNAC2, MYO5A, ZNF616, IDNK,
HGFAC, CNN3, VWA7, ZC3H4, ARHGEF10L, SMARCD3, CALHM2, BARD1, FAM110C, HERC4, NRARP, TNFRSF6B, ZNF611, FAM47E-STBD1, LPIN2, FOXS1, VRTN, DPEP3, ABCD4, LRRC38, HMX1, NGFR, AGPAT2, KANSL1, SYNC,
PELI1, TARS3, GIT1, IFT25, UBA3, ARHGAP23, INSR, DDN, ANKRD13B, PLA2G10, OSGIN1, ZC3H12C, SCN5A, MAPK9, METTL24, WIZ, ERVMER34-1, CYP26B1, MNX1, ST8SIA6, CLTB, LOC390937, KLF2, ZNF318, TET3,
HR, DIP2A, ADAP1, DLX2, SCUBE1, FZD7, SERGEF, ILDR2, GABRD, MAEL, FAIM2, ZNF385C, KRTAP10-5, KIF1B, PTGR3, AKTIP, CDK9, GSG1L, HSD11B2, PRCD, HRH3, FGF3, UBAC1, XPO5, KCNB1,
DUSP9, TBKBP1, LHX4, SIRT1, CRAT, ADGRG2, RAB3GAP2, NKAIN2, GPIHBP1, SMIM38, MARCHF11, PPP4R1, NPIPA6, CHST3, PDXK, KIF3C, LIM2, POU2F1, H2AX, RPS6KA4, RSPO4, ELAPOR2, LEPROT, DLEU7, CEP43,
PLEKHM1, RGPD8, ARHGAP10, ZNF395, DLGAP3, CDKN1C, CD164L2, CSMD1, ZSWIM9, PAWR, ZBTB26, NHSL1, MSL1, H3C13, ZNF787, KLF3, ADGRA1, CASK, ASCL2, ZNF281, SMAD6, PABPN1, CCDC71L, ATP9B, ZG16B,
SPPL2A, PLCD3, DUSP16, HCN4, INSL3, BUD23, PPDPF, PER3, NTHL1, ZXDA, OBSL1, B4GALT6, DIAPH1, EXOC7, PRSS36, ADAMTS9, LIX1L, ID1, FOXF1, DEGS2, LMX1B, CTAG1A, MPG, SYNJ2, STOM,
PPP3R2, SEMA7A, CYP2W1, VGLL3, AAMDC, FNDC11, PLXNA2, AP1G1, DIPK1A, KDM2A, PAPPA, TMEM143, TMEM89, CDNF, SMAD2, TLE6, EPB41L4B, PUS7, TCAP, DNMT1, STX5, S1PR2, NDRG3, HAUS1, EP300,
NANOS3, AVPR1B, ATP5F1A, XKR6, EPHA2, DCTN2, ONECUT3, SDF4, STIMATE, STIMATE-MUSTN1, RND2, KLHL13, CNOT4, FOXH1, ITPKC, PCDHB16, PPP1R16A, CEP72, MAP3K10, ABCA2, PFN1, ACAP2, PALM, CACNA2D1, MMP11,
TRIB1, INSM2, DNER, PRG2, MICALL1, RARG, SNAP25, UCK1, TBC1D24, RASIP1, DESI2, CCZ1B, TNFRSF11A, ATP5PF, PIERCE1, TMEM134, IGFBP2, FBXL17, OAZ2, CUX2, PPP1R3D, POU5F2, NKX6-3, TMEM132D, TRIM24,
CACNG8, KEAP1, TCF24, BRAT1, SLC7A14, GRB14, NUP160, ANKRD36, BCAP31, PCK2, CHCHD10, SNCB, FSTL1, SSTR5, CITED4, ATP8B2, TTL, MCFD2, PPP1R12C, ZNF517, ARFRP1, CDHR3, JMJD7, JMJD7-PLA2G4B, CSMD2,
DUSP12, PLCB3, C1QL1, KRTAP2-2, CBLN3, GLI1, MARCHF4, CCDC183, SOBP, KCNN3, GPER1, AAMP, FSCN2, BACE1, NSMCE4A, COL9A2, DNAJC13, SURF4, KIAA1191, UBTD1, KSR1, PIGO, PHKA2, HOOK2, PSAT1,
KIF5C, TMEM131L, MAPK8IP1, CDHR5, CC2D1B, AQP12A, CETN2, TMEM229A, NKX2-2, ZNF777, PPM1J, PIK3C2A, NUCB2, PTGES2, BARHL2, ENKD1, ADRA1D, MCEMP1, PRSS12, GATA6, NBPF14, MAP3K14, RNF122, ADORA1, CDH4,
HCN2, SELENOO, TMEM276-ZFTRAF1, SLC25A37, KCNT2, CACUL1, PARD6G, DLL4, GCLM, PGF, CTSD, FEV, CDC25C, CACNA2D3, CAMKV, HEBP1, MRPL40, CDK5, FAM236C, RRM2, TGOLN2, LDB2, COL18A1, RIMBP3B, UBE2W,
CFL2, PSME4, FCHSD1, TRAPPC10, GEMIN4, KCNJ8, POFUT1, PACS1, SUCLG2, RNF228, CRABP1, FBN3, PROK2, AUP1, GLRA1, NEURL2, NCOA2, KDSR, HRK, LIN28A, NELFA, ATP9A, SLC34A3, LGI2, FMNL3,
ZSWIM6, WDR1, TRAPPC9, SCX, RPS6KL1, ARHGAP32, STRN4, DPP9, UBE2O, CILP2, ACKR4, VEGFC, DTX1, ADGRB2, NCKIPSD, UCMA, ZNF516, GSKIP, DPP4, SPMAP2L, SLCO2B1, TCP10L, SYCN, MAP4K5, KCNE5,
MRPL11, POPDC1, LZTS1, ZDHHC13, FANCA, ARHGEF19, HES3, PLEKHA7, PTPN12, TBX1, EFHD2, SLC16A11, RETREG1, KY, MDGA2, PDZD7, GPM6B, TMEM98, GPR3, XKR5, MCM7, CDC25B, IDH2, CENPB, STON1-GTF2A1L,
TLE7, ARFGEF1, F2R, SNRPA, ADRB3, ARHGEF35, BNC2, BOLL, BCL9L, HES6, AFMID, DIXDC1, TRERF1, TRIM27, ITM2C, RASGEF1A, ALPL, SEC14L3, ZFYVE28, CGB3, RASGRP2, CAPN5, KLK6, IL17RC, WRAP73,
DNAJC30, COQ9, CHERP, HSPA12B, P3H3, NR5A1, RADIL, RASGRF2, CHRFAM7A, KCNJ12, ITPK1, HOXD13, ATP1A2, MPST, CDK5R2, SOCS1, KCNIP4, HOXD8, GCGR, DVL3, NRG3, EGR3, FBXL14, NUP54, HS6ST1,
NPTX1, CLUH, CCSER2, ACSF2, NCOR2, MEIS2, NES, ATP11A, ZDHHC17, TMEM229B, APOC1, RAD21, ZBTB46, NEMP1, RCOR1, TMEM271, AKR7A2, LRRC56, SLC66A1, ABCC8, USH1G, SHISA5, DHRS11, TENT5B, TTBK2,
VWA1, ADAMTS18, ITIH3, MCAM, MAP3K2, JDP2, ECHDC3, ST3GAL2, VSIR, CARM1, SYNGR4, ACO2, TLCD2, PSCA, PPP1CC, ZNF529, NHLRC1, VWA8, REXO1, TPRG1L, MTOR, ATG9B, MOB3A, FBXW5, UNC13A,
RNPS1, CAPN15, TAS1R3, DUSP8, RPL7, TRMT2A, EIF4EBP1, ORAI1, TSSC4, PAXX, SCAF4, PLEKHJ1, THOC7, TEDC1, INTS6, SBF1, ZNF48, CLIP1, F8A2, JMJD1C, CPEB2, STRC, LIME1, COL5A3, DCAF15,
IGF2BP3, GBE1, IQGAP1, FBLN5, RAB13, ENTREP3, FERMT1, RGPD6, RNF103-CHMP3, IRF7, C2CD5, FOXO4, TLE5, NLRP4, PIEZO1, GNG13, NLGN2, ATP6V0A1, MDK, NECTIN2, HOXA13, ZNF836, SMAD9, MFGE8, ZNF212,
PRSS21, ZNF764, HMG20A, BMP7, SEMA5A, CSF3, TENT5C, DET1, CDK4, TSPAN14, PPP1R3G, SSTR4, DENND5B, PNKD, L1CAM, SLC25A6, LPCAT4, FASN, DCAF12L1, KCNH3, ANKRD17, ARF5, SEPHS1, AHCYL2, IL9R,
PTGES3L-AARSD1, SLC30A2, RUNDC1, SLC2A1, ZNHIT1, UBE2Z, COLGALT2, ZDHHC18, RBBP7, HTRA2, WWP2, LOC102724652, GGPS1, HAND1, MCOLN3, ATXN7L3, PTCHD3, SMIM1, ACVR1B, SOX11, ARHGEF1, SOX5, PIGF, TBC1D1, ALPP,
EHMT1, SNX30, PEAK1, F13A1, TBC1D3I, TCFL5, GTPBP6, SP7, NME3, ANOS1, NID1, FGF4, NANOS1, PPP2R5E, USP39, FBXL16, LEFTY2, RGL3, ITGA8, CEND1, ANKRD33B, PIKFYVE, SYP, DNASE1L1, USP38,
GPT, TNFRSF4, TAGLN2, PTPN14, GDF7, FZD10, PTRH1, PLAGL2, FAM107A, RHBDF1, PCGF6, TRAM1, BOLA2B, CAMK1, HABP4, THSD7A, FZR1, GPC4, CDH24, SFRP5, WNT7B, GADD45GIP1, ARHGEF12, LDLRAP1, PDPK1,
PTPN20, SLC38A10, TTLL7, FAM3B, DNPH1, CHPF, ZSCAN18, TMEM259, REEP1, ING1, ADCY6, MEIS1, SCARF2, PAXIP1, RASA3, CENPV, UXT, SOX8, EDC4, GABBR1, ENOX1, MFSD2A, CCDC78, PDE7A, PRRG3,
CFAP119, PEAK3, GSC2, PLXNC1, SYPL1, EHD4, ISOC1, CCND2, AFDN, B3GAT2, NPTXR, MRGBP, AXIN1, F3, CCDC71, KANK4, FRMPD1, HAPLN3, FRMD4B, CADPS, PLTP, CCKBR, GNA13, ASH1L, ENC1,
DPYS, CBX7, IGFALS, CA8, MRPL20, PTPRS, SLC25A1, GNA14, DBN1, CARD16, HSDL2, TTC9B, PITX1, RHEB, HGSNAT, CAMTA2, KLF13, FBXW11, FJX1, PRPF6, INPP5F, BRINP1, LRFN4, RECQL4, C1RL,
IRF2BPL, DNAJC27, ZNF792, SACK1G, CEP104, KDM4B, LFNG, CMBL, COL8A2, IER3, CALM3, DOK6, ASAP2, CCDC92, TBC1D9, TPGS1, ANO1, INAFM2, THOC2, PPP3CC, ASXL1, TUBB, KANK1, HIBADH, GSR,
GALNT12, MIDN, ALOX12B, GAMT, PTTG1IP, ST6GALNAC4, GSDMD, TUBB4B, APP, MAPK12, SSTR3, PLPP4, CADM3, BEND6, SEPTIN5, CIMAP1B, LRIF1, VPS36, CHD1, CGB8, IPMK, WDFY3, TINAGL1, CDCA5, ZFPL1,
SPAM1, ZCCHC10, ITM2A, CDH15, SMARCD2, MRTO4, TIGD5, EMP2, RPP25L, WDR77, UBXN6, VSTM5, ANHX, QSOX1, TRAM2, SLC16A3, INAFM1, LCN2, COL4A1, DENND3, ANP32A, TSC2, CD44, MYT1, CD58,
GALK1, FOXE1, ERN1, CPNE4, TWIST2, OGDHL, NKX2-4, PKD1, FBXL3, PEX10, ABCC6, ERBB4, SIGLEC5, TMEM106A, PTCH2, FANCB, ADARB2, SNED1, WASF1, SNX22, MOSPD2, TMBIM1, RNF223, SNX7, OBP2A,
NKAP, GOT2, ZFTRAF1, APOB, ERAS, PSAPL1, ANKRD13C, ARAP3, MYH9, NUFIP1, NANOS2, GPALPP1, ZCCHC24, DAZ3, DAZ1, LEF1, RBP1, UBASH3B, SIX5, IGFBP5, RASA2, INSM1, ELOF1, GPR27, SAMD12,
CCDC178, FXR2, CDH2, LONP1, TCF20, TSPO2, ERC2, KLK1, FTHL17, ELOVL4, SYT7, GRM4, FLT4, ZNF703, CD93, SHROOM1, ZNF316, ATP2A1, MILR1, SNTA1, FGF19, ZNF347, TPM1, PLEC, GPN3,
EIF3G, CELF5, BARX2, CCDC169-SOHLH2, CASKIN2, XKR7, NT5DC4, CHMP2A, STAB1, SIRT2, MRPL55, ACTL10, TEKT2, ADGRA3, PLK5, SFTPA2, ZBED8L, SPECC1L, CRMP1, LYPD4, PRR23A, PEG10, DMRTC2, SGCE, TPM4,
UNKL, MYO19, SLC37A4, SHB, TGFB3, NDRG2, CHORDC1, SLC1A2, TTC22, GDF15, RCAN1, ERO1B, CCDC24, ZNF704, MOAP1, GSPT1, LYSET, RAB6A, KDM7A, HSF5, FIGLA, NPAS2, WDR86, HMX2, DPYSL5,
SNX2, SLC6A19, CDC42BPA, MTX1, STK38, NUDT12, ATP5PD, ANKS1A, AQP12B, ZNF57, SMIM7, PDE4C, APOBR, SDCCAG8, KCTD11, FAM181B, ARPC4-TTLL3, FAM228B, BEND3, GBX2, SNCG, CD8B, IRX4, WDR59, SNX6,
RASSF10, YWHAG, SPRED2, CLEC4D, CHN1, TPK1, LOXL3, GINS1, SAMD10, CDC42BPG, POM121L2, FCHSD2, NTN4, NDE1, SLC25A51, TRMT61A, ISM2, ZNF28, MARF1, DOCK11, ECD, CNN2, IL17RA, PDZD2, SYCP2,
BBLN, NIPAL2, CEBPA, GTF2A1, PABPC1, GINS4, NKIRAS1, MRPL14, HPN, NGF, KAT2A, UGGT1, ZBTB39, LINGO1, SLC38A8, BCAR1, IFT22, PRKCE, TOX3, SKAP1, SBNO1, ZNF746, FAAP20, CAMSAP2, FOXI1,
ZER1, PPIL2, QARS1, CYREN, CCDC187, SYCE1, PAOX, TMEM88, PRR5-ARHGAP8, SH3RF3, CKM, ABHD12, PELI3, ARL2, BRD9, ANKLE2, APOO, EIF4E3, IGDCC4, LEMD2, CBFB, TRIP13, RTL8A, MZT2A, ADAMTSL2,
NDUFV1, ARMC7, FHOD1, PAG1, ADAMTS17, CXCL3, GGA3, FIGNL2, KIF11, MAGEC1, KDM6B, TMTC1, IDE, TMED8, TKT, UBE2S, FOXA2, FOSL2, EDARADD, XAGE1A, POGLUT3, NHSL3, SLC38A3, RPL8, TMEM245,
RAI14, HCFC1, TMEM54, KLHL24, GLIS1, NPHP3, METAP1, TMEM250, B4GALNT3, RAB22A, KPNA4, RTN4RL2, RRP1B, MTHFR, ST20-MTHFS, AMOT, SMPD3, IGSF3, PRR36, KIF19, TM6SF1, RABEPK, CKS1B, FSTL3, FNDC3A,
ZNF574, PHF12, DMTN, PLXND1, NPRL2, PNMA2, NR1D2, ZNF653, H6PD, GDPD5, SYNPO, PHF2, CBX2, DSN1, ICAM1, CLCN7, HSD3B7, ZMYM5, EPHA7, FAM50A, PIP4K2B, CTDNEP1, CCDC82, SUSD3, EDEM1,
JRKL, PRICKLE1, PROM1, ACSS1, HMBS, RAN, ZDHHC11B, SRRM4, FGF10, NCAPG, CRY1, CTBS, RC3H1, SIM2, TIAL1, MCL1, KCNA1, ENTPD8, GRB10, CCDC8, PPP1R3E, WNT9A, RDH8, FLT3, HEY1,
CYFIP2, EBF2, PIAS1, SLC22A4, STK4, MPPE1, LRCH4, PTCH1, ADAM19, PRR23B, OR2V1, KCNH6, RPL22, DSC3, EBF4, TMEM52, SNTG2, MAGED4, CACNA1G, FMO5, NIN, LCNL1, ADAM33, SEZ6, FAM193B,
UQCR11, KCNK15, KHK, KCNIP2, LNX1, HMCN2, KCND1, RAB31, SPINDOC, KCTD17, GDPD3, CABP1, FAM120B, FAM25G, LRRC74B, BIN3, MIEN1, SLC29A3, SLC29A2, CMTM4, INS-IGF2, PSTPIP2, INS, PRSS41, SLC12A2,
SLC49A3, DIPK1C, SLC5A3, PGP, LRP3, SCML2, PTPN3, TSPAN32, MGAT5B, ZFP36L2, GSX1, TNFRSF1B, PEPD, ORC4, PALM2AKAP2, SMIM46, CD99L2, TMEM187, KCNJ11, CDH22, RHBDL3, LIN7A, ACADS, NECTIN4, AJM1,
SMIM32, RAB5C, ATG2B, KCNK13, PAPSS2, PPTC7, GAA, NUBP2, NCBP3, MED10, KCNJ3, IRX2, SLC16A2, SPDYC, ADCY2, NPHS1, FGF13, COL7A1, FAM20C, TIMM13, IFITM5, TBC1D9B, F8A3, TRPM2, PRR3

Link: https://ncbi.nlm.nih.gov/gene/5324
